RUNX1 (RUNX family transcription factor 1)
Homo sapiens, ChEA3 tissue library, innate immunity

Content: genes co-expressed with the factor in samples of this tissue

Co-expressed genes (300):
REXO1, MLLT6, FBRS, BCL6, YBX3, ZNF513, MED15, PPTC7, RTEL1-TNFRSF6B, CCNK, BCL7B, FMNL3, PPRC1, MAFK, DOT1L, MAP2K7, NPLOC4, FIZ1, ASAP1, SBNO2, CRTC2, PLAGL2, ELL, TLNRD1, DSE,
TJAP1, ZNF335, PIM3, SAMD4B, PURB, ABL2, ZNF598, IL4R, SLC9A8, R3HDM4, ARHGEF2, OTUD5, CAPN15, B4GALT1, UBALD1, VPS37C, AGAP6, ZNF646, BICRA, MTF1, CTDP1, SIK3, SRF, E2F4, EFHD2,
RASSF5, CD44, PRR14, NFE2L2, ADGRE2, N4BP1, OTUD1, GSK3A, ETS2, ZBTB7A, KLF9, USP36, MBD2, ANKLE2, PPP1R18, ZNF384, OLR1, NXF1, ARL8B, PITPNA, PRKCD, AGFG1, CHFR, MXD1, ZNF787,
YRDC, SMURF1, SIRPA, PNRC1, SUSD6, JUNB, DHX34, NFKBIB, DESI1, SRGN, GMIP, USP12, VDR, LRRC8C, LCP2, SUPT6H, FOSL1, JARID2, TMEM214, NAMPT, HIVEP3, RP11-486B10.4, SMG9, ARAF, ICOSLG,
CNOT11, PPARD, UBE2Z, NFKB2, FLVCR2, ZC3H12A, HGS, ABCC1, RFFL, ARHGAP31, IL7R, BCL3, ARHGDIA, ZDHHC5, UBE2Q1, SLC43A3, ATP2B1, PDE4A, FKRP, SPATA2, ZBTB22, PTPRJ, SZRD1, RAB43, GPR137B,
BRD2, AMPD3, TICAM1, ZNF746, ZMIZ2, SYVN1, FNDC3B, SNX9, RELA, PSTPIP2, FBRSL1, WTAP, IER3, MBD6, BRPF1, DGKH, IRAK2, ELL2, ELF4, FOSL2, OTUD4, CEBPB, SLCO4A1, PPP1R15B, CLK2,
DTX2P1, TNFRSF1B, GMEB2, SH3BP2, BACH1, TP53BP2, TMEM185B, CLASRP, ZNF707, MIDN, MT-CO2, TMEM39A, OPA3, ACSL5, SP2, ZNF317, SLC2A6, MEPCE, REL, SCAF4, DNAJB12, RAD23A, RELB, ETV6, LRP5L,
HLX, PRDM1, ATP13A3, CANT1, SERPINB8, UBALD2, RPRD1B, PRDM2, BTBD19, NFKBIA, TNIP2, RAP2C, ANPEP, SLC11A2, ATF5, IER5, ACSL1, ERO1B, DOCK5, CDK9, CHRAC1, FUT4, FMNL1, FOXP4, EML3,
PIK3CB, LRP12, PER2, PSEN1, RILPL2, NDEL1, SEC16A, RELT, ICAM1, DCUN1D3, RP11-274B21.4, VASP, CYTH1, SLC41A2, TGIF1, NFKBIZ, LITAF, STK10, EPOP, LY6G5B, HSF1, NDOR1, RBM22, PHRF1, ADORA2A,
MT-CO3, RP11-274B21.3, MAFF, MT-ND3, TMEM88, PLK3, AKIRIN2, SAV1, PTPN12, RAB35, PRCC, RHBDF2, SLC25A33, OGFRL1, UXS1, LYN, PDE12, GRINA, AKT1S1, KMT2B, TNIP1, MBD1, RPS6KA3, SETD1A, SOD2,
MOB3C, MSC, RBM47, TJP2, FBXL12, CFLAR, PLAUR, ABI1, SLC7A11, ZNF267, CAMTA2, LRCH4, CSRNP1, TEPSIN, CXCL8, ZCCHC2, ADNP2, VAV1, PTPN2, NCOR2, SACK1H, S100A11, IFNAR2, PHLDA2, MTATP6P1,
UBAP1, ZNF319, ZC3H3, FHIP1B, FAM157A, SMAD7, SERTAD2, PRKAG2, ZXDC, PTGER4, SGPP2, COQ10B, MCTP1, NIBAN1, RP11-274B21.2, TIMP1, TRAF3, STK26, CC2D1B, PPP1R12C, YY1AP1, PCNX3, MTRF1L, ZNF628, PLEKHM1
